Set: RPL14
Species: Homo sapiens
Database: Enrichr library huMAP
Set type: proteins that physically interact with the named protein or belong to its complex
Resource: http://proteincomplexes.org/

Genes (25):
EBNA1BP2, FAU, G3BP1, HSP90AB1, MTHFD1L, PES1, RIOX2, RPL11, RPL21, RPL27A, RPL3, RPL30, RPL39, RPL3L, RPLP2, RPS15A, RPS20, RPS27, RPS3, RPS3A, RPS5, RPS8, RPS9, SND1, TUFM
